Organism: Mus musculus
Source: MSigDB 2026.2.Mm, Mammalian Phenotype Ontology

Members (14):
Fam13a, Mc4r, Ninj2, Nlrp3, Retnlb, Rhbdf2, Prkag2, Lepr, Osmr, Ddit3, Serpina3c, Plaat3, Prxl2a, Sugct

Set: MP_WHITE_ADIPOSE_TISSUE_INFLAMMATION
local accumulation of fluid, plasma proteins, and leukocytes in white adipose tissue
Exact source: MP:0031602
